Organism: Mus musculus
Source: miEAA, GO Annotations indirect mature

microRNAs (1):
- mmu-miR-9-5p

microRNA set: all-trans retinal binding (GO:0005503)
